microRNA set: RP11-169F17.1
Species: Homo sapiens
Database: miEAA, NPInter mature

microRNAs (13):
hsa-miR-485-3p, hsa-miR-449a, hsa-miR-449b-3p, hsa-miR-212-5p, hsa-miR-500b-5p, hsa-miR-362-5p, hsa-miR-136-3p, hsa-miR-340-5p, hsa-miR-34c-5p, hsa-miR-216a-3p, hsa-miR-135b-5p, hsa-miR-34a-3p, hsa-miR-296-3p
